GO term: acid-amino acid ligase activity
Species: Escherichia coli K-12
Database: Gene Ontology annotations
Description: Catalysis of the ligation of an acid to an amino acid via a carbon-nitrogen bond, with the concomitant hydrolysis of the diphosphate bond in ATP or a similar triphosphate.
Identifier: GO:0016881
Synonyms: peptide synthase activity
Parent terms: is a ligase activity, forming carbon-nitrogen bonds
Child terms with annotated genes: tetrahydrofolylpolyglutamate synthase activity (1); glutamate-cysteine ligase activity (2); glutathione synthase activity (1); pantoate-beta-alanine ligase activity (1); phosphopantothenate--cysteine ligase activity (1); phosphoribosylaminoimidazolesuccinocarboxamide synthase activity (1); D-alanine-D-alanine ligase activity (2); UDP-N-acetylmuramate-L-alanine ligase activity (1); UDP-N-acetylmuramoylalanine-D-glutamate ligase activity (1); UDP-N-acetylmuramoylalanyl-D-glutamate-2,6-diaminopimelate ligase activity (1); UDP-N-acetylmuramoylalanyl-D-glutamyl-2,6-diaminopimelate-D-alanyl-D-alanine ligase activity (1); dihydrofolate synthase activity (1); UDP-N-acetylmuramoyl-tripeptide-D-alanyl-D-alanine ligase activity (1); 2,3-dihydroxybenzoate-serine ligase activity (3); protein-glutamic acid ligase activity (1); UDP-N-acetylmuramate-L-alanyl-gamma-D-glutamyl-meso-2,6-diaminoheptanedioate ligase activity (1)
Aspect: molecular function
Evidence codes: IEA electronic annotation

Genes annotated directly: enables, IEA (6):
- murE (UDP-N-acetylmuramoyl-L-alanyl-D-glutamate--2,6-diaminopimelate ligase)
- mpl (UDP-N-acetylmuramate--L-alanyl-gamma-D-glutamyl-meso-2,6-diaminoheptanedioate ligase)
- folC (bifunctional folylpolyglutamate synthetase/dihydrofolate synthetase)
- murD (UDP-N-acetylmuramoyl-L-alanine--D-glutamate ligase)
- murF (UDP-N-acetylmuramoyl-tripeptide--D-alanyl-D-alanine ligase)
- murC (UDP-N-acetylmuramate--L-alanine ligase)

Further genes annotated to more specific terms (12):
entE, entB, ddlB, rimK, dfp, entF, ddlA, gshA, gshB, panC, ybdK, purC
